GOBP_SELENIUM_COMPOUND_METABOLIC_PROCESS
Homo sapiens, MSigDB 2026.2.Hs, GO biological process

selenium compound metabolic process

Exact source: GO:0001887

Members (8):
CTH, EEFSEC, HNMT, INMT, SARS1, SECISBP2, SEPSECS, TXNRD1
